positive regulation of catabolic process
Homo sapiens, Harmonizome dataset GO Biological Process Annotations 2023

Any process that activates or increases the frequency, rate or extent of the chemical reactions and pathways resulting in the breakdown of substances. (Gene Ontology, GO_0009896)

Link: http://amigo.geneontology.org/amigo/term/GO_0009896
Set type: biological process
Association: gene-biological process associations from curated gene annotations
Measurement: association by literature curation

Genes (80):
- AMER1 (APC membrane recruitment protein 1)
- IDE (insulin degrading enzyme)
- SNF8 (SNF8 subunit of ESCRT-II)
- IL1B (interleukin 1 beta)
- TNF (tumor necrosis factor)
- FOXO1 (forkhead box O1)
- RNF41 (ring finger protein 41)
- L3MBTL3 (L3MBTL histone methyl-lysine binding protein 3)
- ANGPTL3 (angiopoietin like 3)
- PTK2 (protein tyrosine kinase 2)
- CAV3 (caveolin 3)
- APC2 (APC regulator of Wnt signaling pathway 2)
- CDKN1B (cyclin dependent kinase inhibitor 1B)
- DACT1 (dishevelled binding antagonist of beta catenin 1)
- TRIM32 (tripartite motif containing 32)
- RILP (Rab interacting lysosomal protein)
- PLK2 (polo like kinase 2)
- FAF1 (Fas associated factor 1)
- HSP90AA1 (heat shock protein 90 alpha family class A member 1)
- APC (APC regulator of Wnt signaling pathway)
- OAZ1 (ornithine decarboxylase antizyme 1)
- TNFSF12 (TNF superfamily member 12)
- NEDD4 (NEDD4 E3 ubiquitin protein ligase)
- ASB11 (ankyrin repeat and SOCS box containing 11)
- VCP (valosin containing protein)
- VPS11 (VPS11 core subunit of CORVET and HOPS complexes)
- NDUFA13 (NADH:ubiquinone oxidoreductase subunit A13)
- PYHIN1 (pyrin and HIN domain family member 1)
- RBX1 (ring-box 1)
- SEC22B (SEC22 homolog B, vesicle trafficking protein)
- NSF (N-ethylmaleimide sensitive factor, vesicle fusing ATPase)
- WNT5A (Wnt family member 5A)
- NKD1 (NKD inhibitor of Wnt signaling pathway 1)
- APOA5 (apolipoprotein A5)
- VIP (vasoactive intestinal peptide)
- CLU (clusterin)
- VGLL4 (vestigial like family member 4)
- ATG7 (autophagy related 7)
- CCDC22 (CCC complex scaffolding subunit CCDC22)
- BARD1 (BRCA1 associated RING domain 1)
- GSK3A (glycogen synthase kinase 3 alpha)
- LAPTM5 (lysosomal protein transmembrane 5)
- PTEN (phosphatase and tensin homolog)
- RDX (radixin)
- ASB5 (ankyrin repeat and SOCS box containing 5)
- TNFSF13B (TNF superfamily member 13b)
- CSNK2A1 (casein kinase 2 alpha 1)
- C4BPA (complement component 4 binding protein alpha)
- RAB7A (RAB7A, member RAS oncogene family)
- TIPARP (TCDD inducible poly(ADP-ribose) polymerase)
- FLNB (filamin B)
- OAZ3 (ornithine decarboxylase antizyme 3)
- APOA2 (apolipoprotein A2)
- DCAF1 (DDB1 and CUL4 associated factor 1)
- ACTN3 (actinin alpha 3)
- STX5 (syntaxin 5)
- CUL4A (cullin 4A)
- FBXW7 (F-box and WD repeat domain containing 7)
- VSIR (V-set immunoregulatory receptor)
- CDK5RAP3 (CDK5 regulatory subunit associated protein 3)
- EGLN2 (egl-9 family hypoxia inducible factor 2)
- EZR (ezrin)
- RNF139 (ring finger protein 139)
- DDB1 (damage specific DNA binding protein 1)
- C4BPB (complement component 4 binding protein beta)
- SORL1 (sortilin related receptor 1)
- MSN (moesin)
- TNFAIP3 (TNF alpha induced protein 3)
- SMURF1 (SMAD specific E3 ubiquitin protein ligase 1)
- PRKN (parkin RBR E3 ubiquitin protein ligase)
- AXIN1 (axin 1)
- VPS35 (VPS35 retromer complex component)
- OAZ2 (ornithine decarboxylase antizyme 2)
- VPS28 (VPS28 subunit of ESCRT-I)
- MAGEF1 (MAGE family member F1)
- DAB2IP (DAB2 interacting protein)
- CSNK2A3 (casein kinase 2 alpha 3)
- GPC3 (glypican 3)
- GSK3B (glycogen synthase kinase 3 beta)
- ASB9 (ankyrin repeat and SOCS box containing 9)
